Disease: osteonecrosis
Species: Rattus norvegicus
Database: Rat Genome Database disease ontology annotations
Description: An ischemic bone disease that results in necrosis located in bone.
Identifier: DOID:10159
Synonyms: aseptic necrosis; aseptic necrosis of bone; avascular necrosis of bone; bone aseptic necrosis; bone avascular necrosis; bone necroses
Parent terms: is a ischemic bone disease; is a Necrosis
Child terms with annotated genes: Bisphosphonate-Associated Osteonecrosis of the Jaw (1); Femur Head Necrosis (24); ARTHROGRYPOSIS, PERTHES DISEASE, AND UPWARD GAZE PALSY (1)
Evidence codes: ISO sequence orthology

Genes annotated directly (6):
- Anxa2 (annexin A2): ISO PMID:15784727
- Mmp2 (matrix metallopeptidase 2): ISO from CTD PMID:19070762
- Plg (plasminogen): ISO PMID:16547717; ISO PMID:16677567
- Proc (protein C, inactivator of coagulation factors Va and VIIIa): ISO PMID:16547717; ISO PMID:16677567
- Vwf (von Willebrand factor): ISO PMID:16547717
- Serpinc1 (serpin family C member 1): ISO PMID:16547717; ISO PMID:16677567

Shown not to apply (1):
- Mthfr (methylenetetrahydrofolate reductase): no association, ISO PMID:9840906

Further genes annotated to more specific terms (24):
A2m Abcb1a Cat Col1a1 Col2a1 Cul4b F2 F5 Gnas Gstm1 Gstt1 Hif1a Il23r Lrp5 Mia Mir23a Nek9 Nos3 Plat Pomc Runx2 Tfpi Tmem208 Trpv4
